# TG(22:0/20:5(5Z,8Z,11Z,14Z,17Z)/20:2n6)

Organism: Homo sapiens
Source: Harmonizome dataset HMDB Metabolites of Enzymes
Set type: metabolite
Association: protein-metabolite associations by manual literature curation
Measurement: association by literature curation

Genes (34):
APOA1, APOA4, APOA5, APOB, APOC3, APOE, CD36, CEL, CES1, CETP, CPT1A, CPT1B, CPT2, DGAT1, DGAT2, LIPA, LIPC, LIPE, LIPF, LIPG, LPL, MGLL, MOGAT1, MOGAT2, MOGAT3,
MTTP, P4HB, PLB1, PNLIP, PNLIPRP1, PNLIPRP2, PNPLA3, PNPLA4, SLC27A1

Link: http://www.hmdb.ca/metabolites/HMDB46918
